GO term: self proteolysis
Species: Danio rerio
Database: Gene Ontology annotations
Description: The hydrolysis of proteins into smaller polypeptides and/or amino acids by cleavage of their own peptide bonds.
Identifier: GO:0097264
Synonyms: self-proteolysis
Parent terms: is a proteolysis
Child terms with annotated genes: calcium-dependent self proteolysis (1)
Aspect: biological process
Evidence codes: ISS sequence or structural similarity

Genes annotated directly (1):
- adgrv1 (adhesion G protein-coupled receptor V1): involved in, ISS

Further genes annotated to more specific terms (1):
capn3b
